Compound: Di-O-methylhonokiol
Species: Homo sapiens
Database: Probes & Drugs

Targets (6):
- ALOX5 (arachidonate 5-lipoxygenase): biochemical pActivity 4.82
- CNR2 (cannabinoid receptor 2): cellular pActivity 5.86
- GABRA1 (gamma-aminobutyric acid type A receptor subunit alpha1): cellular pActivity 4.38
- GABRB2 (gamma-aminobutyric acid type A receptor subunit beta2): cellular pActivity 4.38
- PTGS1 (prostaglandin-endoperoxide synthase 1): biochemical pActivity 4.94
- PTGS2 (prostaglandin-endoperoxide synthase 2): biochemical pActivity 5.11
